negative regulation of dendritic spine morphogenesis
Gallus gallus, Gene Ontology annotations

Any process that decreases the rate, frequency, or extent of dendritic spine morphogenesis, the process in which the anatomical structures of a dendritic spine are generated and organized. A dendritic spine is a protrusion from a dendrite and a specialized subcellular compartment involved in synaptic transmission.

Identifier: GO:0061002
Parent terms: is a negative regulation of neuron projection development; is a negative regulation of dendritic spine development; is a regulation of dendritic spine morphogenesis
Regulates: negatively regulates dendritic spine morphogenesis
Aspect: biological process
Evidence codes: IEA electronic annotation

Genes annotated directly (1):
- NGEF (neuronal guanine nucleotide exchange factor): involved in, IEA
